Organism: Homo sapiens
Source: Rat Genome Database disease ontology annotations
Evidence codes: EXP inferred from experiment; IAGP association of genotype and phenotype

Genes annotated directly (1):
- HOXD13 (homeobox D13): EXP from CTD PMID:24239177; IAGP from ClinVar; IAGP from OMIM; 2 more

Disease: brachydactyly-syndactyly syndrome
A syndrome that is characterized by brachydactyly and syndactyly, has material basis in heterozygous mutation in the HOXD13 gene on chromosome 2q31.
Identifier: DOID:0050689
Synonyms: BDSD
Parent terms: is a brachydactyly; is a autosomal dominant disease; is a syndactyly; is a syndrome
